Organism: Rattus norvegicus
Source: Gene Ontology annotations
Aspect: molecular function
Evidence codes: IBA biological aspect of ancestor; IDA direct assay; IEA electronic annotation; IMP mutant phenotype; ISO sequence orthology; ISS sequence or structural similarity

Genes annotated directly (12):
- Selp (selectin P): enables, IBA; ISO
- L1cam (L1 cell adhesion molecule): enables, ISO
- Adipoq (adiponectin, C1Q and collagen domain containing): enables, ISO
- Mag (myelin-associated glycoprotein): enables, IMP PMID:19420245; IDA PMID:8995428; ISS; IBA; 2 more
- Fcnb (ficolin B): enables, IEA; ISO
- Agrn (agrin): enables, ISS
- Sele (selectin E): enables, IBA; ISO
- Siglech: enables, IBA; IEA
- Cd22 (CD22 molecule): enables, IBA; ISO
- Siglece: enables, IBA; IEA; ISO
- Fcna (ficolin A): enables, ISS
- Cd33 (CD33 molecule): enables, IEA; ISO

Genes annotated directly: enables, IBA (4):
- Siglecg
- Siglecl1 (SIGLEC family like 1)
- LOC130062809 (uncharacterized LOC130062809)
- Sell (selectin L)

GO term: sialic acid binding
Binding to a sialic acid, a N- or O- substituted derivative of neuraminic acid, a nine carbon monosaccharide. Sialic acids often occur in polysaccharides, glycoproteins, and glycolipids in animals and bacteria.
Identifier: GO:0033691
Parent terms: is a carboxylic acid binding; is a carbohydrate derivative binding
